Gene list: Autoimmune Gastritis
Species: Homo sapiens
Database: Harmonizome dataset DisGeNET Gene-Disease Associations
Link: https://www.disgenet.org/browser/0/1/0/C3887639
Set type: disease
Association: gene-disease associations curated from genetic association studies
Measurement: genetic association by data aggregation from genome-wide association and other genetic association studies

Genes (25):
- ATP12A (ATPase H+/K+ transporting non-gastric alpha2 subunit)
- ATP4A (ATPase H+/K+ transporting subunit alpha)
- CBLIF (cobalamin binding intrinsic factor)
- CSF2 (colony stimulating factor 2)
- DLX3 (distal-less homeobox 3)
- FLVCR1 (FLVCR choline and heme transporter 1)
- GAST (gastrin)
- GEM (GTP binding protein overexpressed in skeletal muscle)
- GLUL (glutamate-ammonia ligase)
- HLA-DRB1 (major histocompatibility complex, class II, DR beta 1)
- IDO1 (indoleamine 2,3-dioxygenase 1)
- IL10 (interleukin 10)
- IL2RA (interleukin 2 receptor subunit alpha)
- IL4 (interleukin 4)
- ISG20 (interferon stimulated exonuclease gene 20)
- KIR2DS1 (killer cell immunoglobulin like receptor, two Ig domains and short cytoplasmic tail 1)
- KIR3DL1 (killer cell immunoglobulin like receptor, three Ig domains and long cytoplasmic tail 1)
- KIR3DL2 (killer cell immunoglobulin like receptor, three Ig domains and long cytoplasmic tail 2)
- MLN (motilin)
- RBM45 (RNA binding motif protein 45)
- SLC30A10 (solute carrier family 30 member 10)
- SLC30A8 (solute carrier family 30 member 8)
- TCN2 (transcobalamin 2)
- TDO2 (tryptophan 2,3-dioxygenase)
- TPO (thyroid peroxidase)
